Organism: Sus scrofa
Source: Gene Ontology annotations
Aspect: molecular function
Evidence codes: IEA electronic annotation

Genes annotated directly (1):
- TXNRD1: enables, IEA

GO term: methylselenol reductase activity
Catalysis of the reaction: NADPH + H+ + CH3SeOH = NADP+ + CH3SeH + H2O.
Identifier: GO:0098625
Parent terms: is a oxidoreductase activity, acting on NAD(P)H
